Organism: Drosophila melanogaster
Source: FlyBase phenotype annotations (phenotypic class, or the anatomical structure affected)

Genes whose perturbation gives this phenotype (4):
- Ggamma1 (G protein gamma subunit 1): Gγ1<N159> (germline clone) PMID:26780298
- Gbeta13F (G protein beta subunit 13F): Gβ13F<Δ1-96A> (germline clone) PMID:26780298
- smog (smog): smog<null> PMID:26780298
- cta (concertina): cta<5> PMID:26780298

Phenotype: posterior fused midgut primordium
The posterior half of the fused midgut primordium. Precursor of the embryonic/larval posterior midgut.
Identifier: FBbt:00007646
Parent terms: is a embryonic/larval midgut primordium; is a posterior endoderm derivative; part of fused midgut primordium
